Organism: Mus musculus
Source: miEAA, GO Annotations indirect mature

microRNAs (26):
- mmu-let-7b-5p
- mmu-miR-149-5p
- mmu-miR-181a-5p
- mmu-miR-190a-5p
- mmu-miR-24-3p
- mmu-miR-27a-3p
- mmu-miR-27b-3p
- mmu-miR-30e-5p
- mmu-miR-329-3p
- mmu-miR-340-5p
- mmu-miR-34b-5p
- mmu-miR-362-3p
- mmu-miR-466d-5p
- mmu-miR-466f-3p
- mmu-miR-466i-3p
- mmu-miR-466i-5p
- mmu-miR-466k
- mmu-miR-466l-5p
- mmu-miR-466m-3p
- mmu-miR-466o-3p
- mmu-miR-672-5p
- mmu-miR-673-5p
- mmu-miR-694
- mmu-miR-758-3p
- mmu-miR-7b-5p
- mmu-miR-872-5p

microRNA set: negative regulation of cellular response to hypoxia (GO:1900038)
